# branchiomeric skeletal muscle development

Organism: Canis lupus familiaris
Source: Gene Ontology annotations
Aspect: biological process
Evidence codes: IEA electronic annotation

The process whose specific outcome is the progression of the branchiomeric skeletal muscle over time, from its formation to the mature structure. The branchiomeric muscle is derived from cranial mesoderm and controls facial expression, pharyngeal and laryngeal function, operating the jaw. The muscle begins its development with the differentiation of the muscle cells and ends with the mature muscle. Branchiomeric muscles of mammals correspond to the gill musculature of fish.

Genes annotated directly (2):
- TCF21 (transcription factor 21): involved in, IEA
- MSC (musculin): involved in, IEA

Identifier: GO:0014707
Parent terms: is a muscle organ development; is a skeletal muscle tissue development
